cataract 7
Rattus norvegicus, Alliance of Genome Resources disease annotations

A cataract that has material basis in variation in the region 17q24.

Identifier: DOID:0110260
Synonyms: cataract 7, cerulean type; CCA1; cerulean cataract; congenital cataract, blue dot type 1; congenital cataract, cerulean type 1; CTRCT7
Parent terms: is a autosomal dominant disease; is a cataract
Evidence codes: IEA electronic annotation

Associated genes (3):
- Crygd (crystallin, gamma D): implicated via orthology, IEA based on CRYGD (Hsa)
- Cryge (crystallin, gamma E): implicated via orthology, IEA based on CRYGD (Hsa)
- Crygf (crystallin, gamma F): implicated via orthology, IEA based on CRYGD (Hsa)
